# hippocampal mossy fiber to CA3 synapse

Organism: Canis lupus familiaris
Source: Gene Ontology annotations
Aspect: cellular component
Evidence codes: IEA electronic annotation

One of the giant synapses that form between the mossy fiber axons of dentate gyrus granule cells and the large complex spines of CA3 pyramidal cells. It consists of a giant bouton known as the mossy fiber expansion, synapsed to the complex, multiheaded spine (thorny excresence) of a CA3 pyramidal cell.

Genes annotated directly: is active in, IEA (19):
BDNF, C1QL2, C1QL3, C9orf72, CACNG2, CALB1, CTNNA2, EFNB3, EPHB2, GNAI2, GPER1, GRIK2, GRIK5, LNX1, NAPEPLD, NECTIN3, PDYN, PRKAR1B, SLC30A3

Identifier: GO:0098686
Parent terms: is a neuron to neuron synapse
